POU3F2 (POU class 3 homeobox 2)
Homo sapiens, ChEA3 tissue library, urinary

Content: genes co-expressed with the factor in samples of this tissue

Co-expressed genes (300):
ATP7B, RP11-1109M24.12, DNM1P47, CU104787.1, EVX2, RP1-85D24.2, ZNF485, PHLDB3, PRMT7, AC007322.3, FBXO9, RP11-161P17.2, FBXO46, HS3ST2, DUX4L33, RP11-1021N1.1, GOLGA2P9, PLA2G10, ASAH2B, FOXF2, CTD-2369P2.10, SAMD13, IRX1P1, DUX4L16, CNN2P7,
RAB37, HMGA1P7, DUX4L4, KIAA0586, CST13P, ATP5PD, DUX4L18, GRAMD4P1, RP11-419L9.1, ARGFXP1, CCDC134, MTCYBP1, CD6, ANAPC2, RP11-632K20.6, MICA, ZMAT5, BLTP3A, ZNF624, NOBOX, KRT17P2, KRTAP10-7, SPATA31E3P, OR6N1, H4C5,
SMIM1, DISP2, RP11-147B8.4, ARHGAP23P1, H4C2, H4C16, MRPL20, H4C8, RP5-1121H13.1, RARRES2P10, ITGA7, ZIC5, RAC1P6, NRSN1, KAT8, DUX4L26, TARS2P1, H4C14, RP11-241F15.5, H4C4, DUX4L17, DUX4L19, AP3B2, ZNF736P3Y, CHEK2P2,
TSPY25P, AC007064.29, HSPB9, RP11-589M2.1, STMN1P2, GEMIN2, PPP1R26P5, RP11-62L10.1, COX5BP8, NDRG3, EML2, TRBV1, AP000567.27, RP11-250H24.2, KRTAP4-5, OR10K1, VN1R33P, RP11-19H6.1, DACT3, IGHV3-30-2, H2AC21, OR5G5P, H4C11, RP1-172I22.1, KRTAP2-5P,
NEFHP1, CXXC4, CH17-248H7.3, ODAD1, ZNF500, AC004076.9, RP11-955H22.4, CTB-159G17.4, LINC02914, FAM197Y7, CT476828.21, CT476828.5, IGKV2D-23, DUX4L25, H4C1, RP11-434H6.2, OR8J1, EIF1AD, ACTR3BP1, RP11-321E2.12, MAS1LP2, SLC38A9, RP11-12A20.6, AC104057.1, ABHD17AP7,
CT476828.20, ADAMTS17, AC009947.2, PRR20A, PRR20B, PRR20D, PRR20E, SLC29A4P2, KRTAP21-4P, TSPY13P, QRICH1, RP5-1116H23.1, RP11-432M8.5, YRDCP3, H4C6, MARK4, AC105342.1, AC010141.4, EEF1AKMT1, LELP1, CLUHP8, DUX4L35, FOXB2, RARRES2P9, RP11-177B4.1,
AC068831.12, CACNA1G, ANHX, FAM185A, RGS9, RP13-379L11.3, RP11-580J4.1, H4C3, H1-3, AC079355.1, GPR137C, GRAMD4P2, AC005086.3, BMP8B, C16orf54, PRR20C, H3C1, EFCAB12, RP11-1166P10.6, PHLPP1, KRTAP10-13P, MARCKSL1P2, RP11-321E2.2, NUGGC, EXOSC1,
REXO1L2P, OSBPL10, DHX34, NRN1, RP11-541H12.1, RP11-583F24.3, SLC30A4, H2AC16, RARRES2P6, TOR3A, KLF18, CTD-2522B17.8, TBC1D3P6, FXNP1, AC004987.10, RP4-717M23.2, ALX4, CLUHP11, RP11-24P24.1, DDX19A, RP11-763B22.7, GNAT1, RP11-498M14.2, SAPCD2P2, REXO1L6P,
TSPY11P, ZFPM2, DUX4L34, RP11-262H14.5, ARHGAP10, UBXN7, UAP1L1, RARRES2P7, CTC-459F4.7, KRTAP10-6, SFMBT2, RP11-432M8.20, OR6J1, SLC25A1P4, MARK2P13, CTD-2230M5.3, ST6GALNAC2P1, RP11-109F19.1, LL22NC03-22A12.9, PAX3, RP11-467I20.5, POLR3KP2, RP11-374M1.10, SATB2, H2BC9,
MCF2L2, IFT43, ZNF85, RABEPKP1, RP11-228O6.2, KATNIP, OR4A9P, UIMC1, FGF3, GSX1, SLC1A6, SP8, RP11-402P6.15, RP13-279N23.2, CDYL, CBX1P5, CCER1, NPAP1P7, NOX5, TFAP4, CRHR2, RP11-392L5.2, TBX1, MZB1, MAPK9,
AC104073.1, AKT2, OR6C4, IGHVIII-26-1, DRD5P2, FANCL, GUSBP9, RP11-598G2.1, MAP2K5, EGR3, TMEM278, KDM4B, RP11-417P24.1, RP11-443C10.3, ICA1L, CCDC9, HOXC12, RP11-22N12.2, AARD, LBX1, H3C7, IGHV3-50, OR5AP2, ZNF740, ZSWIM1,
CTD-2557P19.4, TAS2R16, RP11-159H10.1, CCDC60, H3C8, RP11-160K17.1, CH507-254M2.6, IFNL4, RP11-822E23.6, COX6B1P7, PHF6, SH3GL1P1, IGHVII-31-1, IGHVIII-67-3, TRBV25OR9-2, CDC27P1, TMEM268, SHISA7, ROCK1P1, OR6C6, FAM166AP6, CDC27, DAZ3, OPN1LW, CFD
